Organism: Homo sapiens
Source: miEAA, NPInter mature

microRNAs (11):
hsa-miR-33a-3p, hsa-miR-217-5p, hsa-miR-16-2-3p, hsa-miR-200c-3p, hsa-miR-200b-3p, hsa-miR-126-3p, hsa-miR-369-3p, hsa-miR-429, hsa-miR-20a-3p, hsa-miR-33b-3p, hsa-miR-656-3p

microRNA set: TLL2
